Organism: Saccharomyces cerevisiae
Source: YeastEnrichr library GO Biological Process 2018
Set type: genes annotated to a Gene Ontology biological process

Genes (32):
AAP1 AFG3 APE2 BAR1 CAM1 ECM4 GLO1 GLR1 GRX2 GTO1 GTO3 GTT1 GTT2 OCT1 OXP1 PCP1 PRD1 RPT2 RQC2 SEC11 SPC1 SPC2 SPC3 STE23 TEF4
TMA108 TRX2 YCF1 YFH1 YGR201C YPF1 YTA12

Gene list: peptide metabolic process (GO:0006518)
